Organism: Homo sapiens
Source: Enrichr library Rummagene signatures
Set type: gene sets mined from supplementary tables of open-access papers
Resource: https://rummagene.com/

Labelled down (154):
PCOLCE2, XK, TAGLN3, MOGAT1, ANXA2, ME1, PPID, SCEL, GDF5, EPHA10, RELL1, CETN2, NPHS2, KYNU, CXCL6, MIA2, RP1L1, LIMK1, CPSF2, GALC, SLC6A19, LBH, OR7A10, LYL1, DCST2,
CREB3L1, OR10H1, ISLR2, GNG13, OPN1SW, CNOT9, WNT1, GML, RFTN1, FABP5, INHBE, KRTAP5-2, FOXN1, IRS1, ACTN3, DIO2, CAMK1G, OR1E3, PTGIR, WDR93, OR1E1, OR4D2, EPB42, DEFA5, PRPS1L1,
FURIN, IL2RG, RPS6KA1, RAB33B, CHERP, OR52A5, CXCL5, OR10H2, SERP2, LACTB2, EXOC3L2, KRTAP5-4, PANX3, ESCO2, DSP, AKR1B15, OR7A17, LAIR2, NPY, EMILIN3, NCAPG, CABP5, SPRYD7, CTAGE4, MMP19,
SLC7A5, SLAMF7, PLA2G2D, PSORS1C2, GALNT2, KRTAP5-7, KCNK15, INPP5D, KRTAP5-8, VNN1, HMGN5, SMCR8, VPREB3, PLA2G4D, MTCL1, KRTAP5-10, ESF1, AKR1B10, NCAN, CCR5, PRICKLE2, BEX1, ABHD2, CDCA7, LAIR1,
MS4A15, CTAGE8, CDK3, LY6G6F, CAPNS2, UMOD, TIAM1, CYGB, BEX2, PHACTR3, BBIP1, P2RX2, GCLC, CTAGE9, ANXA2P2, HOXD9, TMEM252, NRSN2, FBXL14, IL33R, ACTL7A, SLC13A5, TAF15, NUDT12, SPRR1A,
CTAGE1, DMRT1, ASB16, CLDN6, CTAGE15, DUOX2, INCENP, C8A, NPY4R2, GHSR, CTAGE6, FABP5P3, NPY4R, ADAMDEC1, EGFR, LHX1, KLB, GLYAT, F10, UGDH, DDC, ANXA10, OR5L2, PKIB, CDC14A,
COTL1, LY96, OR10H5, OR5L1

Gene list: PMC7683955-mmc3.csv--SARS 12 Down
Study: PMC7683955
